Gene set: Abnormal Respiratory Conducting Tube Morphology MP:0004391
Species: Mus musculus
Database: Enrichr library MGI Mammalian Phenotype Level 4 2024
Set type: genes associated with a phenotype
Resource: http://www.informatics.jax.org/

Genes (12):
Foxp2, Dnah11, Vangl2, Crb3, Adam17, Shh, Grhl2, Tgfb3, Wdr11, Cby1, Celsr1, Ccn2
